HDGFL2 (Homo sapiens): relations recorded in curated interaction databases

HDGFL2 interacts with ACTC1 (BioGRID) [PMID 30890647]; ACTL6A (IntAct/BioGRID) [PMID 26186194, 28514442]; ADNP (BioGRID) [PMID 24981860]; AGTR1 (IntAct/BioGRID) [PMID 28298427]; AKR7L (BioGRID) [PMID 33961781]; AMPD2 (BioGRID) [PMID 33961781]; APEX1 (BioGRID) [PMID 34079125]; ARID1B (BioGRID) [PMID 33961781]; ARRB1 (IntAct/BioGRID) [PMID 17353931, 17620599, 28514442]; ARRB2 (IntAct/BioGRID) [PMID 17620599, 33961781]; AURKAIP1 (IntAct/BioGRID) [PMID 29568061]; BAP1 (BioGRID) [PMID 35446349]; BCL2L14 (BioGRID) [PMID 33961781]; BCL7B (BioGRID) [PMID 33961781]; BRD2 (BioGRID) [PMID 36736316]; BRD4 (BioGRID) [PMID 31239290, 32416067, 35987950]; BTRC (BioGRID) [PMID 36199071]; CARD9 (BioGRID) [PMID 33961781]; CBX1 (IntAct/BioGRID) [PMID 26496610, 26721387]; CBX3 (BioGRID) [PMID 34079125]; CDC7 (BioGRID) [PMID 33961781]; CDCA7L (BioGRID) [PMID 33961781]; CDK11B (BioGRID) [PMID 35831314]; CDK7 (IntAct/BioGRID) [PMID 29568061]; CDKL5 (BioGRID) [PMID 26186194].
HDGFL2 interacts with CENPA (BioGRID) [PMID 34079125]; CHAMP1 (IntAct/BioGRID) [PMID 26496610, 33961781]; CHD4 (BioGRID) [PMID 28977666]; CIBAR1 (BioGRID) [PMID 33961781]; CIT (BioGRID) [PMID 31586073]; CRCP (BioGRID) [PMID 33961781]; CSNK2A1 (IntAct/BioGRID) [PMID 22113938, 32707033, 33961781, 36736316]; CSNK2A2 (IntAct/BioGRID) [PMID 23455922, 32707033, 33961781, 36736316]; CSNK2A3 (BioGRID) [PMID 36736316]; CSNK2B (BioGRID) [PMID 33961781]; DAB2 (BioGRID) [PMID 33961781]; DAXX (IntAct/BioGRID) [PMID 24981860]; DBF4 (IntAct/BioGRID) [PMID 28514442, 33961781]; DDX23 (BioGRID) [PMID 34079125]; DEGS1 (BioGRID) [PMID 26186194]; DMAP1 (BioGRID) [PMID 33961781]; DNAJB13 (BioGRID) [PMID 33957083]; DNAJB6 (BioGRID) [PMID 33957083]; DNAJC11 (BioGRID) [PMID 33957083]; DNAJC16 (BioGRID) [PMID 33957083]; DNAJC17 (BioGRID) [PMID 33957083]; DNAJC18 (BioGRID) [PMID 33957083]; DNAJC27 (BioGRID) [PMID 33957083]; DNAJC30 (BioGRID) [PMID 33957083]; DNAJC8 (BioGRID) [PMID 33957083].
HDGFL2 interacts with DPF3 (BioGRID) [PMID 33961781]; DUSP19 (BioGRID) [PMID 26186194]; EFTUD2 (BioGRID) [PMID 28515276]; EMC2 (IntAct/BioGRID) [PMID 26496610]; EPHX1 (BioGRID) [PMID 35831314]; ESR1 (IntAct/BioGRID) [PMID 31527615]; EWSR1 (BioGRID) [PMID 24999758]; EZH2 (BioGRID) [PMID 27634302]; FAM218A (BioGRID) [PMID 33961781]; FBXW7 (BioGRID) [PMID 33658012]; FGB (IntAct/BioGRID) [PMID 28514442]; FKBP11 (BioGRID) [PMID 33961781]; GTF2E2 (IntAct/BioGRID) [PMID 28514442, 33961781]; H2AX (BioGRID) [PMID 26721387, 33961781]; H2BC10 (BioGRID) [PMID 34079125]; H2BC4 (BioGRID) [PMID 34079125]; H2BC6 (BioGRID) [PMID 34079125]; H2BC7 (BioGRID) [PMID 34079125]; H2BC8 (BioGRID) [PMID 34079125]; H2BC9 (IntAct/BioGRID) [PMID 30021884]; H3-3A (BioGRID) [PMID 36089195]; H3-3B (BioGRID) [PMID 36089195]; H3-7 (BioGRID) [PMID 33961781]; H3C1 (IntAct/BioGRID) [PMID 26721387, 29568061, 36089195]; H3C10 (IntAct/BioGRID) [PMID 26721387, 29568061, 36089195].
HDGFL2 interacts with H3C11 (IntAct/BioGRID) [PMID 26721387, 29568061, 36089195]; H3C12 (IntAct/BioGRID) [PMID 26721387, 29568061, 36089195]; H3C13 (BioGRID) [PMID 21720545]; H3C14 (BioGRID) [PMID 21720545]; H3C15 (BioGRID) [PMID 21720545]; H3C2 (IntAct/BioGRID) [PMID 26721387, 29568061, 36089195]; H3C3 (IntAct/BioGRID) [PMID 26721387, 29568061, 36089195]; H3C4 (IntAct/BioGRID) [PMID 26721387, 29568061, 36089195]; H3C6 (IntAct/BioGRID) [PMID 26721387, 29568061, 36089195]; H3C7 (IntAct/BioGRID) [PMID 26721387, 29568061, 36089195]; H3C8 (IntAct/BioGRID) [PMID 26721387, 29568061, 36089195]; H4C1 (BioGRID) [PMID 30804502]; H4C11 (BioGRID) [PMID 30804502]; H4C12 (BioGRID) [PMID 30804502]; H4C13 (BioGRID) [PMID 30804502]; H4C14 (BioGRID) [PMID 30804502]; H4C15 (BioGRID) [PMID 30804502]; H4C16 (BioGRID) [PMID 30804502]; H4C2 (BioGRID) [PMID 30804502]; H4C3 (BioGRID) [PMID 30804502]; H4C4 (BioGRID) [PMID 30804502]; H4C5 (BioGRID) [PMID 30804502]; H4C6 (BioGRID) [PMID 30804502]; H4C8 (BioGRID) [PMID 30804502]; H4C9 (BioGRID) [PMID 30804502].
HDGFL2 interacts with HDDC3 (BioGRID) [PMID 33961781]; HDGF (BioGRID) [PMID 33961781]; HDGFL3 (BioGRID) [PMID 33961781]; HNRNPLL (BioGRID) [PMID 33961781]; HOXB5 (IntAct/BioGRID) [PMID 26186194, 28514442]; HSCB (BioGRID) [PMID 33957083]; HSPA1A (BioGRID) [PMID 32687490]; HSPA1B (BioGRID) [PMID 32687490]; HSPA7 (BioGRID) [PMID 32687490]; HTATSF1 (BioGRID) [PMID 35831314]; HTR2B (IntAct/BioGRID) [PMID 28298427]; HTR6 (IntAct/BioGRID) [PMID 28298427]; ID2 (IntAct/BioGRID) [PMID 28514442]; IER2 (BioGRID) [PMID 26186194]; IWS1 (BioGRID) [PMID 33961781]; KLHL20 (IntAct/BioGRID) [PMID 26186194, 28514442, 33961781]; LMNA (IntAct/BioGRID) [PMID 29568061]; LRRK2 (IntAct/BioGRID) [PMID 31046837]; MACROH2A1 (BioGRID) [PMID 28242625, 33961781]; MACROH2A2 (BioGRID) [PMID 33961781]; MAD2L2 (BioGRID) [PMID 33961781]; MAPKAPK2 (BioGRID) [PMID 33961781]; MBD5 (IntAct/BioGRID) [PMID 26186194, 28514442]; MEIS2 (BioGRID) [PMID 33961781]; MILR1 (BioGRID) [PMID 33961781].
HDGFL2 interacts with MLLT1 (BioGRID) [PMID 35831314]; MMGT1 (IntAct/BioGRID) [PMID 26496610]; MPP7 (BioGRID) [PMID 33961781]; MYCN (BioGRID) [PMID 35013218]; MYO1C (IntAct/BioGRID) [PMID 26496610]; NAA40 (BioGRID) [PMID 33916271]; NCL (BioGRID) [PMID 27049334]; NFKBIL1 (BioGRID) [PMID 33961781]; NSUN4 (BioGRID) [PMID 33961781]; NTRK1 (BioGRID) [PMID 25921289]; NUPR1 (BioGRID) [PMID 32780723]; OSGEP (BioGRID) [PMID 33961781]; PARK7 (IntAct/BioGRID) [PMID 29128334]; PARP1 (BioGRID) [PMID 34079125]; PARP2 (BioGRID) [PMID 33961781]; PDE4D (BioGRID) [PMID 22863883]; PDIA4 (IntAct/BioGRID) [PMID 30021884]; PIP4K2A (IntAct/BioGRID) [PMID 28514442, 33961781]; PIP4K2B (BioGRID) [PMID 33961781]; PIP4K2C (BioGRID) [PMID 33961781]; PLCD3 (BioGRID) [PMID 33961781]; PLEKHA4 (BioGRID) [PMID 31091453]; PLGRKT (IntAct/BioGRID) [PMID 29568061]; POGZ (BioGRID) [PMID 20850016, 26721387, 33961781]; PRKN (BioGRID) [PMID 35256949].
HDGFL2 interacts with PSIP1 (BioGRID) [PMID 33961781]; PTCRA (BioGRID) [PMID 26186194]; PYHIN1 (BioGRID) [PMID 28077445]; RAB11FIP5 (BioGRID) [PMID 33961781]; RABL6 (BioGRID) [PMID 33961781]; RAD18 (BioGRID) [PMID 31076518]; RASA2 (BioGRID) [PMID 33961781]; RBBP8 (BioGRID) [PMID 26721387]; RPL22 (BioGRID) [PMID 35831314]; RTF1 (BioGRID) [PMID 35831314]; RYBP (IntAct) [PMID 34316702]; SEMA3C (BioGRID) [PMID 33961781]; SERPINB5 (IntAct/BioGRID) [PMID 26186194, 28514442]; SMARCA2 (BioGRID) [PMID 33961781]; SMARCC1 (BioGRID) [PMID 33961781]; SMARCC2 (BioGRID) [PMID 33961781]; SMARCD1 (BioGRID) [PMID 33961781]; SMARCD2 (BioGRID) [PMID 33961781]; SMARCE1 (BioGRID) [PMID 33961781]; SNRNP27 (IntAct/BioGRID) [PMID 28514442]; SNRNP40 (IntAct/BioGRID) [PMID 30021884]; SPC25 (BioGRID) [PMID 26186194]; SRPK1 (BioGRID) [PMID 33961781]; SSRP1 (BioGRID) [PMID 35271311]; STK17A (BioGRID) [PMID 36736316].
HDGFL2 interacts with STK17B (BioGRID) [PMID 36736316]; SYT2 (BioGRID) [PMID 33961781]; SYT6 (BioGRID) [PMID 33961781]; TAF2 (BioGRID) [PMID 33961781]; TCOF1 (BioGRID) [PMID 35831314]; TERF1 (IntAct/BioGRID) [PMID 21044950]; TERF2 (IntAct/BioGRID) [PMID 21044950]; TIGD6 (IntAct/BioGRID) [PMID 26496610]; TOLLIP (BioGRID) [PMID 33961781]; TRIM67 (BioGRID) [PMID 36215168]; TSR1 (BioGRID) [PMID 33961781]; USP14 (BioGRID) [PMID 30425250]; VANGL1 (BioGRID) [PMID 33961781]; VANGL2 (BioGRID) [PMID 33961781]; WDR45B (BioGRID) [PMID 33961781]; WDR5 (BioGRID) [PMID 33022573]; WIF1 (BioGRID) [PMID 33961781]; XRCC3 (IntAct/BioGRID) [PMID 26496610]; XRCC6 (BioGRID) [PMID 30585729]; YEATS4 (BioGRID) [PMID 26186194]; ZCCHC7 (IntAct/BioGRID) [PMID 26186194, 28514442]; ZMYM1 (BioGRID) [PMID 33961781]; ZRANB1 (BioGRID) [PMID 35944360]; ZRANB2 (BioGRID) [PMID 35831314].